# acromesomelic dysplasia 4

Organism: Rattus norvegicus
Source: Rat Genome Database disease ontology annotations
Evidence codes: ISO sequence orthology

An acromesomelic dysplasia that is characterized by disproportionate short stature due to mesomelic shortening of the limbs and that has material basis in homozygous mutation in the PRKG2 gene on chromosome 4q21.

Genes annotated directly (3):
- Prkg2 (protein kinase cGMP-dependent 2): ISO from OMIM; ISO from ClinVar PMID:25741868
- Sdr42e1 (short chain dehydrogenase/reductase family 42E, member 1): ISO from ClinVar PMID:25741868
- Polr3k (RNA polymerase III subunit K): ISO from ClinVar PMID:25741868

Identifier: DOID:0081238
Synonyms: AMD4
Parent terms: is a autosomal recessive disease; is a acromesomelic dysplasia
